Transcription factor: NOTO (notochord homeobox)
Species: Homo sapiens
Database: ChEA3 tissue library, cervix
Content: genes co-expressed with the factor in samples of this tissue

Co-expressed genes (300):
CCDC144NL, OR7E21P, SNX18P14, ZIC4, RAC1P4, CH17-125A10.1, AC126365.1, MYH4, KRTAP5-4, RBMXP2, RP1-140J1.4, KRT8P24, MCHR2, AC068044.1, SPTSSB, KRT18P51, CCDC60, HNRNPABP1, MYH13, FAM197Y2, RP11-262D11.2, EXD1, ATP12A, RP11-417N10.5, HNRNPA1P43,
HAVCR1, PPIAP13, SLC39A5, LGALS14, CTD-2349B8.1, KNG1, SNX18P12, UGT2A1, NOXO1, GLYATL2, SUCLG2P4, GDF5-AS1, RP11-805F19.4, LRRC43, TEKT3, RASL10A, TUBA5P, RGS11, GOLGA2P9, EPHA10, DSCAM, ABCC13, LRRC37A5P, NRROS, ZFP2,
PRORY, DMGDH, SUN3, WFDC11, EEF1A1P5, NRL, AC138517.6, NBEAP1, INSL3, RAMP3, TMC1, SKA2P1, P2RX2, GFRA1, GFRAL, BDKRB1, BHMT, RP11-756P10.3, CYCSP35, RP11-457M11.6, TLR7, GP2, GPR4, RP11-553P9.1, TTLL10,
RPL12P42, RP11-542C16.2, FAM180A, LAMB4, COL28A1, PMCHL2, PCP4, RPS11P6, CLCN3P1, RP11-153M7.3, AIRIM, CTC-429P9.4, GNRHR2, KRT8P18, TBXA2R, PPP1R14BP2, NAP1L1P1, LLNLF-173C4.1, RELN, PDE1B, HERC2P5, AC098614.2, SLC30A8, SNX29P2, LRRTM4,
HERC2P8, IQCN, CLN8, RP4-673D20.3, RP11-648O15.1, KRT8P11, FREM2, AC004076.7, RP11-74M13.4, KANK3, COL9A1, TAF8, LRMDA, CELP, SLC19A3, FTH1P2, RP11-231P20.6, NSG1, RP11-302B13.1, C10orf67, NPM1P27, AC145141.1, SHANK2, TFF1, AL354828.2,
AC027612.3, NPAP1P2, DNM1P46, DCC, RAB36, C1orf50, TMEM86A, DYNC2LI1, NLGN4Y, TSPAN19, GNGT1, PPM1D, SMIM22, ZNF432, KCNH6, RPSAP46, ILDR1, PTPN7, CLUL1, AC092933.4, SLC36A2, SHH, AC006486.9, POLN, IFT22,
SERTAD3, ZNF439, OLA1P2, CEP112, FSD1, BCAS3, AC074019.2, GUSBP5, CRCP, OTUD6A, GRAMD4P3, FANCD2OS, ZNF461, HMGB1P39, CRB3, ZNF492, ZNF101, SRP72P2, GREB1, ILKAP, CTB-50L17.14, RPL21P122, PLEKHB1, RNF223, ZNF875,
HMGN2P3, ZNF726, CDC5L, HOXC5, PCDHB16, PADI4, RP11-229P13.2, PLA2G4D, CHRNA3, WDR93, ZNF83, CPAMD8, BCAS1, SULT2B1, RP3-499B10.3, IDI2, CTC-559E9.6, POU5F1B, ZNF99, BEST3, ZNF540, LMOD3, AC000089.3, VSIG1, KCNMB2,
AC136289.1, C6orf141, PLPPR3, PCSK2, ZDHHC15, OPA3, LCN12, MBD5, PPM1F, ZNF677, RPH3A, UGT1A1, C2, LANCL2, ZNF250, COX18, HNRNPA1L3, AS3MT, CALM2P2, FHIT, DMBX1, TRIM61, SNHG32, B3GALT1, GPR27,
ZNF829, SV2B, CATSPER2, SEPTIN14, RP4-701O16.5, IL17RE, TRUB2, RSPH3, TRIM69, CTB-134H23.3, ZNF114, CYP2B6, MPP4, GTF2IRD2P1, SSTR2, TBC1D22A, USP9Y, POLR2J4, ARL5C, RNF180, RABEPK, CFAP299, PNLIPP1, AC104306.1, NEURL3,
RP11-274B21.12, MYOG, TMC5, ZNF487, SYT5, TBX2, RP11-58E21.1, XXBAC-BCX105G6.12, MYL10, HNRNPA1P40, EIF1AY, MAGEB10, CXCR5, CCDC24, CNTNAP2, KCNA7, CCDC27, SLC14A1, PANO1, MTCO3P12, C17orf67, SULT2A1, ZIM3, CCL16, ZNF440,
ALDH5A1, MRO, PERM1, C4orf36, CA5A, TMEM67, DMC1, PCDH11X, CHRNB4, CACNG4, GRB14, PLEKHM1P1, BCAS4, CRIPTO, GABPB2, ZCWPW2, AC009237.8, FBXL18, TTPAL, LY6G5C, HTN1, CIART, RP11-2I17.1, GATA3, ZNF418
